Gene set: embryonic heart tube development
Species: Homo sapiens
Database: Harmonizome dataset GO Biological Process Annotations 2023
Description: The process whose specific outcome is the progression of the embryonic heart tube over time, from its formation to the mature structure. The heart tube forms as the heart rudiment from the heart field. (Gene Ontology, GO_0035050)
Link: http://amigo.geneontology.org/amigo/term/GO_0035050
Set type: biological process
Association: gene-biological process associations from curated gene annotations
Measurement: association by literature curation

Genes (18):
- ACVR1 (activin A receptor type 1)
- APELA (apelin receptor early endogenous ligand)
- CITED2 (Cbp/p300 interacting transactivator with ED-rich tail 2)
- FGF8 (fibroblast growth factor 8)
- HAND1 (heart and neural crest derivatives expressed 1)
- HES1 (hes family bHLH transcription factor 1)
- IFT122 (intraflagellar transport 122)
- MEGF8 (multiple EGF like domains 8)
- MESP1 (mesoderm posterior bHLH transcription factor 1)
- NDRG4 (NDRG family member 4)
- NKX2-5 (NK2 homeobox 5)
- NKX2-6 (NK2 homeobox 6)
- PITX2 (paired like homeodomain 2)
- RYR2 (ryanodine receptor 2)
- SOX17 (SRY-box transcription factor 17)
- SOX18 (SRY-box transcription factor 18)
- TBX2 (T-box transcription factor 2)
- TBX20 (T-box transcription factor 20)
